Gene set: trunk ectoderm
Species: Drosophila melanogaster
Database: FlyEnrichr library Anatomy GeneRIF
Set type: genes linked to the term through PubMed papers that mention both

Genes (37):
abd-A, Abd-B, amx, BEAF-32, bin, Brd, brk, bsk, Btk, D, dia, dl, Dll, dpp, Egfr, eve, gro, Hand, hh, kis, lbe, Mad, mid, nej, neur,
PDZ-GEF, Rap1, Ras85D, rho, RhoGEF2, scaf, SoxN, Ubx, vnd, wg, zen, zld
